Organism: Rattus norvegicus
Source: Gene Ontology annotations
Aspect: biological process
Evidence codes: IEA electronic annotation; ISO sequence orthology

Genes annotated directly (2):
- Alpl (alkaline phosphatase, biomineralization associated): involved in, IEA; ISO
- Ckb (creatine kinase B): involved in, ISO

GO term: futile creatine cycle
The phosphorylation and dephosphorylation of creatine in a futile cycle, which dissipates the high energy charge of phosphocreatine as heat without performing any mechanical or chemical work. The futile creatine cycle takes place in thermogenic fat cells and is part of adaptive thermogenesis.
Identifier: GO:0140651
Parent terms: is a metabolic process; part of adaptive thermogenesis
